Organism: Caenorhabditis elegans
Source: Gene Ontology annotations
Aspect: cellular component
Evidence codes: IBA biological aspect of ancestor

Genes annotated directly (2):
- daf-1: part of, IBA
- sma-6: part of, IBA

GO term: activin receptor complex
A protein complex that acts as an activin receptor. Heterodimeric activin receptors, comprising one Type I activin receptor and one Type II receptor polypeptide, and heterotrimeric receptors have been observed.
Identifier: GO:0048179
Parent terms: is a plasma membrane signaling receptor complex; is a serine/threonine protein kinase complex
